mitochondrial matrix
Candida parapsilosis CDC317, Gene Ontology annotations

The gel-like material, with considerable fine structure, that lies in the matrix space, or lumen, of a mitochondrion. It contains the enzymes of the tricarboxylic acid cycle and, in some organisms, the enzymes concerned with fatty acid oxidation.

Identifier: GO:0005759
Synonyms: mitochondrial lumen
Parent terms: is a intracellular organelle lumen; part of mitochondrion
Child terms with annotated genes: gamma DNA polymerase complex (1); mitochondrial ribosome (1); mitochondrial nucleoid (7)
Aspect: cellular component
Evidence codes: IEA electronic annotation

Genes annotated directly (3):
- HSP60 (chaperone ATPase): located in, IEA
- BAT21 (branched-chain-amino-acid transaminase): located in, IEA
- IFM1 (translation initiation factor 2): located in, IEA

Further genes annotated to more specific terms (9):
ACO1, COX4, GCF1, LAT1, MGM101, MIP1, MNP1, MRPL4, MTP1
